Organism: Homo sapiens
Source: Harmonizome dataset GO Biological Process Annotations 2015
Set type: biological process

Genes (143):
GSK3A, GNG5, PRKAR2B, HCK, MAS1, APOBEC1, GLP2R, MYO5A, FGR, GNG7, ADCY9, ADCY8, PRKACG, POR, PDE3B, ADIPOQ, FOXO1, PAK1, TBC1D4, GNRHR, GPR173, RAB8A, SLC25A33, ADCY2, STAT1,
PKLR, AKT1, CTNNB1, MTUS1, RHOQ, GHSR, IRS1, APRT, C2CD5, LCK, GCG, ADCY1, CYP11A1, GNG8, AKT2, RELA, PDPK1, FER, GNG10, PPAT, GNG3, PIK3R2, UBE2B, STAR, ADCY6,
APEX1, SLC2A4, ADCY7, ADCY3, PPARG, SSTR4, CSK, RAB12, VAMP2, INHBB, LYN, ADCY4, SSTR2, PRKCI, CRHR2, PRKACB, CPEB2, DENND4C, UCP2, GNB2, WNT1, INPP5K, GFPT1, CCL2, RAB10,
USF1, GNB4, SSTR1, GCK, ENPP1, WDTC1, SSTR5, PRKACA, HDAC9, SSTR3, IRS2, GNB3, MGARP, SORBS1, ADCY5, CRHBP, YWHAG, PRKAR1A, PARP1, HDAC5, CAV1, GHRHR, FYN, NKX6-1, PRKDC,
NFKB1, BLK, GOT1, GNG11, ARG1, PCSK9, GNG13, GNG12, LPIN1, CPS1, SRC, UMODL1, RAB31, GPER1, SLC9A1, KAT2B, PAX6, SELENOS, CPEB1, RAB13, GNG4, CAPN10, XBP1, MDM2, PIK3R1,
CRHR1, PLA2G1B, TRIB3, MAX, GCGR, EGR1, PRKAR2A, GLP1R, ASS1, EDN1, INSR, YES1, GPLD1, GNB1, PRKAR1B, GNG2, RAB8B, ACSL6

Gene list: cellular response to peptide hormone stimulus
Any process that results in a change in state or activity of a cell (in terms of movement, secretion, enzyme production, gene expression, etc.) as a result of a peptide hormone stimulus. A peptide hormone is any of a class of peptides that are secreted into the blood stream and have endocrine functions in living animals. (Gene Ontology, GO_0071375)
Link: http://amigo.geneontology.org/amigo/term/GO:0071375
